cdc14b
Homo sapiens, Harmonizome dataset GeneRIF Biological Term Annotations

cell division cycle 14B. The protein encoded by this gene is a member of the dual specificity protein tyrosine phosphatase family. This protein is highly similar to Saccharomyces cerevisiae Cdc14, a protein tyrosine phosphatase involved in the exit of cell mitosis and initiation of DNA replication, which suggests the role in cell cycle control. This protein has been shown to interact with and dephosphorylates tumor suppressor protein p53, and is thought to regulate the function of p53. Alternative splice of this gene results in 3 transcript variants encoding distinct isoforms. [provided by RefSeq, Jul 2008] (NCBI Entrez Gene Database, 8555)

Set type: biological term
Association: gene-biological term associations from literature-supported statements describing functions of genes
Measurement: association by literature curation

Genes (7):
CDC14A, CDC14B, CDH1, CHEK1, FZR1, PLK1, SIRT2
